# regulation of establishment of cell polarity

Organism: Homo sapiens
Source: Harmonizome dataset GO Biological Process Annotations 2025
Set type: biological process
Association: gene-biological process associations from curated gene annotations
Measurement: association by literature curation

Any process that modulates the frequency, rate or extent of establishment of cell polarity. (Gene Ontology, GO_2000114)

Genes (16):
SHTN1 RAP1B FYCO1 CDH5 ROCK2 RACK1 KRIT1 GSN ANKFN1 KANK1 RIPOR2 PLEKHG3 KIF20B CYRIB ARFGEF1 ROCK1

Link: http://amigo.geneontology.org/amigo/term/GO:2000114
